mitochondrial coenzyme A transmembrane transport
Dictyostelium discoideum, Gene Ontology annotations

The process in which coenzyme A is transported across a mitochondrial membrane, into or out of the mitochondrion.

Identifier: GO:1990559
Parent terms: is a coenzyme A transmembrane transport
Aspect: biological process
Evidence codes: IBA biological aspect of ancestor

Genes annotated directly (2):
- mcfP (Graves disease carrier family protein): involved in, IBA
- mcfR (mitochondrial substrate carrier family protein): involved in, IBA
